Organism: Homo sapiens
Source: Harmonizome
Sets of proteins targeted by drugs by data aggregation

TOPICAL CORTICOSTEROID: IVL, CCL17, TP53
PDE4 INHIBITOR 16: PDE6C, PDE4D
BMS-214662: FNTB
GDC-0134: DLK1, MAP3K12
SS1(DSFV)-PE38: MSLN, EEF2
PREGNENOLONE: SULT2B1, ESRRA, NFE2L2
MAROPITANT: TACR1
OPORTUZUMAB MONATOX: EPCAM, EEF2
EFTRENONACOG ALFA: F9
COMPOUND (R)-26 [PMID: 22686657]: CTSF, CTSS
(4-CHLOROPHENYL)(MORPHOLINO)METHANETHIONE: PLK1, HPGD, HSD17B10, EHMT2
COMPOUND 24 [PMID: 15955699]: RPS6KA5
COMPOUND 22 [PMID: 24754609]: PIK3CG, PIK3CA
STROPHANTHIDIN: PAX8, GLP1R, SMAD3, IDH1, GMNN, NFE2L2
RILPIVIRINE: SCN10A
GLUCAGON-LIKE PEPTIDE 1-(7-37): GLP1R
COMPOUND 1J [PMID: 26314925]: SGMS1
CALCIUM: RYR1, VDR
HORMONE THERAPY AGENT: ESR1
BMY-14802: HTR1A
COMPOUND 11 [PMID: 37449845]: TGM2
TTI-101: STAT3
COMPOUND 13 [CHEN ET AL., 2016]: DOT1L
(S)-NITRENDIPINE: CYP2C9, CYP2C19, CYP3A4
AZD-8165: F2
[3H]CCK-8 (HUMAN, MOUSE, RAT): SLCO1B3
JAK INHIBITOR 17B: JAK1, TYK2, JAK3, JAK2
[3H]FMET-LEU-PHE: FPR1
SQ-109: FDFT1
RODATRISTAT ETHYL: TPH1

Collection: DGIdb Drug Targets 2026
